Organism: Rattus norvegicus
Source: Rat Genome Database disease ontology annotations
Evidence codes: IDA direct assay; ISO sequence orthology

Genes annotated directly (4):
- Ccl2 (C-C motif chemokine ligand 2): ISO PMID:16358960
- Cd40lg (CD40 ligand): ISO PMID:16463218
- Il1b (interleukin 1 beta): IDA PMID:23134838
- Cd40 (CD40 molecule): ISO PMID:16463218

Disease: Lyme Neuroborreliosis
Nervous system infections caused by tick-borne spirochetes of the BORRELIA BURGDORFERI GROUP. The disease may affect elements of the central or peripheral nervous system in isolation or in combination. Common clinical manifestations include a lymphocytic meningitis, cranial neuropathy (most often a facial neuropathy), POLYRADICULOPATHY, and a mild loss of memory and other cognitive functions. Less often more extensive inflammation involving the central nervous system (encephalomyelitis) may occur. In the peripheral nervous system, B. burgdorferi infection is associated with mononeuritis multiplex and polyradiculoneuritis. (From J Neurol Sci 1998 Jan 8;153(2):182-91)
Identifier: DOID:9006939
Synonyms: Borrelia burgdorferi Neuroborreliosis; Central Nervous System Lyme Disease; Lyme Disease Encephalopathy; Lyme Disease Mononeuritis Multiplex; Lyme Meningoencephalitis; Lyme Meningoradiculitis
Parent terms: is a Lyme disease; is a Central Nervous System Bacterial Infections
